Organism: Homo sapiens
Source: GenCC gene-disease validity submissions

Genes (1):
- NDUFAF8 (NADH:ubiquinone oxidoreductase complex assembly factor 8): moderate (autosomal recessive, Ambry Genetics); strong (autosomal recessive, G2P) PMID:31866046

Disease: mitochondrial complex I deficiency, nuclear type 34
Identifier: MONDO:0032910
